PMC7966680-mmc2.xlsx-Th1 Signature-Up
Homo sapiens, Enrichr library Rummagene signatures

Study: PMC7966680
Set type: gene sets mined from supplementary tables of open-access papers
Resource: https://rummagene.com/

Labelled up (105):
- ARHGAP35 (Rho GTPase activating protein 35)
- PACSIN1 (protein kinase C and casein kinase substrate in neurons 1)
- NIN (ninein)
- SLAMF7 (SLAM family member 7)
- KIAA1671 (KIAA1671)
- LGALS3BP (galectin 3 binding protein)
- CXCR3 (C-X-C motif chemokine receptor 3)
- ARAP2 (ArfGAP with RhoGAP domain, ankyrin repeat and PH domain 2)
- LUZP1 (leucine zipper protein 1)
- ARHGAP26 (Rho GTPase activating protein 26)
- ENO3 (enolase 3)
- PLEK (pleckstrin)
- SOX4 (SRY-box transcription factor 4)
- NCALD (neurocalcin delta)
- IL18RAP (interleukin 18 receptor accessory protein)
- GBP3 (guanylate binding protein 3)
- TGFBR2 (transforming growth factor beta receptor 2)
- ITGB2 (integrin subunit beta 2)
- CTSW (cathepsin W)
- TBX21 (T-box transcription factor 21)
- GBP5 (guanylate binding protein 5)
- ZEB2 (zinc finger E-box binding homeobox 2)
- CARMIL1 (capping protein regulator and myosin 1 linker 1)
- STOM (stomatin)
- SYTL2 (synaptotagmin like 2)
- ENC1 (ectodermal-neural cortex 1)
- ITGA4 (integrin subunit alpha 4)
- PRMT2 (protein arginine methyltransferase 2)
- MCOLN2 (mucolipin TRP cation channel 2)
- GZMH (granzyme H)
- TXNL4A (thioredoxin like 4A)
- PRR5L (proline rich 5 like)
- S100PBP (S100P binding protein)
- GBP2 (guanylate binding protein 2)
- TGFBR3 (transforming growth factor beta receptor 3)
- GZMK (granzyme K)
- SLK (STE20 like kinase)
- CX3CR1 (C-X3-C motif chemokine receptor 1)
- GZMA (granzyme A)
- PGGHG (protein-glucosylgalactosylhydroxylysine glucosidase)
- NUS1 (NUS1 dehydrodolichyl diphosphate synthase subunit)
- GBP1 (guanylate binding protein 1)
- NAA11 (N-alpha-acetyltransferase 11, NatA catalytic subunit)
- TGFBI (transforming growth factor beta induced)
- PLXDC1 (plexin domain containing 1)
- MAN2A1 (mannosidase alpha class 2A member 1)
- CCR5 (C-C motif chemokine receptor 5)
- SNTB1 (syntrophin beta 1)
- VAV1 (vav guanine nucleotide exchange factor 1)
- NELL2 (neural EGFL like 2)
- PECAM1 (platelet and endothelial cell adhesion molecule 1)
- GZMB (granzyme B)
- MLXIP (MLX interacting protein)
- ZNF683 (zinc finger protein 683)
- EDARADD (EDAR associated via death domain)
- LRRN3 (leucine rich repeat neuronal 3)
- CD200R1 (CD200 receptor 1)
- GZMM (granzyme M)
- DHRS3 (dehydrogenase/reductase 3)
- CD300A (CD300a molecule)
- LYAR (Ly1 antibody reactive)
- ITGAM (integrin subunit alpha M)
- CYSLTR1 (cysteinyl leukotriene receptor 1)
- CD200R1L (CD200 receptor 1 like)
- NKG7 (natural killer cell granule protein 7)
- STAT1 (signal transducer and activator of transcription 1)
- GRK5 (G protein-coupled receptor kinase 5)
- STAT4 (signal transducer and activator of transcription 4)
- DTHD1 (death domain containing 1)
- GFI1 (growth factor independent 1 transcriptional repressor)
- SYNM (synemin)
- CRTAM (cytotoxic and regulatory T cell molecule)
- SLC5A3 (solute carrier family 5 member 3)
- EOMES (eomesodermin)
- RRM2 (ribonucleotide reductase regulatory subunit M2)
- FHIT (fragile histidine triad diadenosine triphosphatase)
- ROBO3 (roundabout guidance receptor 3)
- PTGDR (prostaglandin D2 receptor)
- CST7 (cystatin F)
- SLF1 (SMC5/6 complex localization factor 1)
- STIM2 (stromal interaction molecule 2)
- HOPX (HOP homeobox)
- F2R (coagulation factor II thrombin receptor)
- HCST (hematopoietic cell signal transducer)
- MS4A1 (membrane spanning 4-domains A1)
- KRT72 (keratin 72)
- BCR (BCR activator of RhoGEF and GTPase)
- E2F3 (E2F transcription factor 3)
- MDN1 (midasin AAA ATPase 1)
- ITGAL (integrin subunit alpha L)
- INPP4A (inositol polyphosphate-4-phosphatase type I A)
- PCSK5 (proprotein convertase subtilisin/kexin type 5)
- TPST2 (tyrosylprotein sulfotransferase 2)
- SAMD3 (sterile alpha motif domain containing 3)
- CAND2 (cullin associated and neddylation dissociated 2 (putative))
- IFNG (interferon gamma)
- ITGA6 (integrin subunit alpha 6)
- PARVG (parvin gamma)
- RNF213 (ring finger protein 213)
- RPS6KA2 (ribosomal protein S6 kinase A2)
- YARS1 (tyrosyl-tRNA synthetase 1)
- ATP10A (ATPase phospholipid transporting 10A (putative))
- ADGRG5 (adhesion G protein-coupled receptor G5)
- FCRL6 (Fc receptor like 6)
- BACH2 (BACH transcriptional regulator 2)
